GO term: glutathione biosynthetic process
Species: Pseudomonas aeruginosa PAO1
Database: Gene Ontology annotations
Description: The chemical reactions and pathways resulting in the formation of glutathione, the tripeptide glutamylcysteinylglycine, which acts as a coenzyme for some enzymes and as an antioxidant in the protection of sulfhydryl groups in enzymes and other proteins.
Identifier: GO:0006750
Synonyms: glutathione anabolism; glutathione biosynthesis; glutathione formation; glutathione synthesis
Parent terms: is a glutathione metabolic process; is a nonribosomal peptide biosynthetic process; is a modified amino acid biosynthetic process; is a sulfur compound biosynthetic process
Aspect: biological process
Evidence codes: IBA biological aspect of ancestor; IEA electronic annotation

Genes annotated directly (2):
- gshA (glutamate--cysteine ligase): involved in, IEA; IBA
- gshB (glutathione synthetase): involved in, IEA; IBA
